Organism: Xenopus laevis
Source: Alliance of Genome Resources disease annotations
Evidence codes: IEA electronic annotation

Associated genes (2):
- gck.S (glucokinase (hexokinase 4) S homeolog): implicated via orthology, IEA based on GCK (Hsa)
- gck.L (glucokinase (hexokinase 4) L homeolog): implicated via orthology, IEA based on GCK (Hsa)

Disease: maturity-onset diabetes of the young type 2
A maturity-onset diabetes of the young that has material basis in heterozygous mutation in the GCK gene on chromosome 7p13.
Identifier: DOID:0111100
Synonyms: maturity-onset diabetes of the young, type II; MODY2; MODY, Glucokinase-Related; MODY, type 2; MODY, type II
Parent terms: is a maturity-onset diabetes of the young
